Organism: Schizosaccharomyces pombe
Source: PomBase single-locus phenotype annotations

Genes whose perturbation gives this phenotype (6):
- ppa2: ppa2delta (deletion, Enzyme assay data) PMID:8389306; ppa2::ura4+ (disruption, Null, Enzyme assay data) PMID:2170029
- pyp1: pyp1-R476K (amino_acid_mutation, Not assayed or wild type, Enzyme assay data) PMID:7937842
- par1: par1-T73V,T75V (amino_acid_mutation, Not assayed or wild type, Enzyme assay data) PMID:42613054
- sds21: sds21::LEU2 (disruption, Null, Enzyme assay data) PMID:2170029; sds21delta (deletion, Enzyme assay data) PMID:8389306; sds21delta (deletion, Enzyme assay data) PMID:29899453
- ptc3: ptc3::ura4+ (disruption, Not assayed or wild type, cell growth assay) PMID:7859738
- dis2: dis2delta (deletion, Enzyme assay data) PMID:8389306; dis2delta (deletion, Western blot assay) PMID:29899453; dis2-T316A (amino_acid_mutation, Not assayed or wild type, Enzyme assay data) PMID:25487150; 5 more

Phenotype: decreased protein phosphatase activity
A molecular function phenotype in which the observed rate of a protein phosphatase activity is decreased.
Identifier: FYPO:0001757
Synonyms: decreased phosphoprotein phosphatase activity; reduced protein phosphatase activity
Parent terms: is a decreased catalytic activity; is a abnormal protein phosphatase activity
